ZNF776
Homo sapiens, miEAA, NPInter mature

microRNAs (17):
- hsa-miR-1297
- hsa-miR-145-3p
- hsa-miR-1827
- hsa-miR-2115-3p
- hsa-miR-26a-2-3p
- hsa-miR-26b-3p
- hsa-miR-3146
- hsa-miR-384
- hsa-miR-4284
- hsa-miR-520f-3p
- hsa-miR-570-3p
- hsa-miR-585-3p
- hsa-miR-665
- hsa-miR-761
- hsa-miR-762
- hsa-miR-802
- hsa-miR-877-3p
